Structure: upper limb of comma-shaped body
Species: Mus musculus
Database: Alliance of Genome Resources curated wild-type expression
Identifier: EMAPA:27684
Parent terms: part of comma-shaped body
Aspect: anatomical structure

Genes expressed here (35):
- Bach2 (BTB and CNC homology, basic leucine zipper transcription factor 2): (TS23, RNA in situ)
- Bach2os (BTB and CNC homology 2, opposite strand): (TS23, RNA in situ)
- Baz2a (bromodomain adjacent to zinc finger domain, 2A): (TS23, RNA in situ)
- Bmp2 (bone morphogenetic protein 2): (TS23, RNA in situ)
- Casp4 (caspase 4, apoptosis-related cysteine peptidase): (TS23, RNA in situ)
- Ccdc86 (coiled-coil domain containing 86): (TS23, RNA in situ)
- Ccnd1 (cyclin D1): (TS23, RNA in situ)
- Cdh4 (cadherin 4): (TS23, RNA in situ)
- Cdh6 (cadherin 6): (TS23, RNA in situ)
- Cpb2 (carboxypeptidase B2): (TS23, RNA in situ)
- Dkk1 (dickkopf WNT signaling pathway inhibitor 1): (TS23, RNA in situ)
- Dll1 (delta like canonical Notch ligand 1): (TS23, RNA in situ)
- Dusp6 (dual specificity phosphatase 6): (TS23, RNA in situ)
- Elavl1 (ELAV like RNA binding protein 1): (TS23, RNA in situ)
- Emx2 (empty spiracles homeobox 2): (TS23, RNA in situ)
- Etv4 (ets variant 4): (TS23, RNA in situ)
- Gm3134 (predicted gene 3134): (TS23, RNA in situ)
- Gpr176 (G protein-coupled receptor 176): (TS23, RNA in situ)
- Greb1 (gene regulated by estrogen in breast cancer protein): (TS23, RNA in situ)
- Heyl (hairy/enhancer-of-split related with YRPW motif-like): (TS23, RNA in situ)
- Hnf1b (HNF1 homeobox B): (TS23, RNA in situ)
- Jag1 (jagged 1): (TS23, RNA in situ)
- Lama1 (laminin, alpha 1): (TS23, RNA in situ)
- Lhx1 (LIM homeobox protein 1): (TS23, RNA in situ)
- Npy (neuropeptide Y): (TS23, RNA in situ)
- Papss2 (3'-phosphoadenosine 5'-phosphosulfate synthase 2): (TS23, RNA in situ)
- Pax8 (paired box 8): (TS23, RNA in situ)
- Pcsk9 (proprotein convertase subtilisin/kexin type 9): (TS23, RNA in situ)
- Pou3f3 (POU domain, class 3, transcription factor 3): (TS23, RNA in situ)
- Prnp (prion protein): (TS23, RNA in situ); (TS23, RNA in situ) PMID:19000842
- Sall1 (spalt like transcription factor 1): (TS23, RNA in situ)
- Tes (testin LIM domain protein): (TS23, RNA in situ)
- Tfap2b (transcription factor AP-2 beta): (TS23, RNA in situ)
- Wnt4 (WNT family member 4): (TS23, RNA in situ); (TS23, RNA in situ) PMID:18618131
- Wt1 (WT1 transcription factor): (TS23, immunohistochemistry) PMID:18618131
